Organism: Homo sapiens
Source: Gene Ontology annotations
Aspect: biological process
Evidence codes: IBA biological aspect of ancestor; IDA direct assay; IEA electronic annotation; IGI genetic interaction; IMP mutant phenotype; ISS sequence or structural similarity

Genes annotated directly (42):
- CBL (Cbl proto-oncogene): involved in, IEA
- CUL3 (cullin 3): involved in, IDA PMID:22358839
- DTL (denticleless E3 ubiquitin protein ligase adapter): involved in, IDA PMID:20129063
- FANCL (FA complementation group L): involved in, IDA PMID:16916645; IDA PMID:24389026; IBA
- HUWE1 (HECT, UBA and WWE domain containing E3 ubiquitin protein ligase 1): involved in, IDA PMID:19713937
- ITCH (itchy E3 ubiquitin protein ligase): involved in, IDA PMID:34927784
- KBTBD8 (kelch repeat and BTB domain containing 8): involved in, IDA PMID:26399832
- KLHL12 (kelch like family member 12): involved in, IDA PMID:22358839; IDA PMID:27716508
- KLHL22 (kelch like family member 22): involved in, IDA PMID:23455478; IEA
- MARCHF7 (membrane associated ring-CH-type finger 7): involved in, IDA PMID:24905733
- MGRN1 (mahogunin ring finger 1): involved in, IMP PMID:17229889
- MSL2 (MSL complex subunit 2): involved in, IDA PMID:21726816; IDA PMID:23874665; IDA PMID:30930284
- NEDD4L (NEDD4 like E3 ubiquitin protein ligase): involved in, IEA
- NEURL1 (neuralized E3 ubiquitin protein ligase 1): involved in, ISS; IEA
- OBI1 (ORC ubiquitin ligase 1): involved in, IDA PMID:31160578; IEA
- PEX2 (peroxisomal biogenesis factor 2): involved in, IDA (part of pexophagy) PMID:27597759; ISS (part of protein import into peroxisome matrix, substrate release) PMID:35768507
- PRKN (parkin RBR E3 ubiquitin protein ligase): involved in, IDA PMID:20889974; IMP (has input RHOT1) PMID:24660806; IMP PMID:32047033
- RAD18 (RAD18 E3 ubiquitin protein ligase): involved in, IEA; IBA
- RBX1 (ring-box 1): involved in, IDA PMID:22358839; IEA
- RNF10 (ring finger protein 10): involved in, IDA PMID:34348161; IDA PMID:34469731; IDA PMID:39609413; IDA PMID:39947182; 1 more
- RNF126 (ring finger protein 126): involved in, IDA PMID:23277564
- RNF152 (ring finger protein 152): involved in, IDA PMID:30514904
- RNF220 (ring finger protein 220): acts upstream of or within, IGI with ZC4H2 PMID:32094113 | involved in, IEA
- STUB1 (STIP1 homology and U-box containing protein 1): involved in, IDA (part of protein stabilization) PMID:24043303
- TOPORS (TOP1 binding arginine/serine rich protein, E3 ubiquitin ligase): involved in, IDA PMID:15247280; IBA
- TRIM21 (tripartite motif containing 21): involved in, IDA PMID:16297862; IDA PMID:19675099
- TRIM25 (tripartite motif containing 25): involved in, IMP (has input GPI) PMID:24810856
- TRIM37 (tripartite motif containing 37): involved in, IDA (part of protein stabilization) PMID:28724525; IBA
- TRIM41 (tripartite motif containing 41): involved in, IDA PMID:29760876
- TRIM56 (tripartite motif containing 56): involved in, IDA PMID:29426904; IEA
- UBE2D3 (ubiquitin conjugating enzyme E2 D3): involved in, IDA PMID:20347421
- UBE2E1 (ubiquitin conjugating enzyme E2 E1): involved in, IDA PMID:27237050; IEA
- UBE2E2 (ubiquitin conjugating enzyme E2 E2): involved in, IDA PMID:27237050; IEA
- UBE2E3 (ubiquitin conjugating enzyme E2 E3): involved in, IDA PMID:27237050; IEA
- UBE2N (ubiquitin conjugating enzyme E2 N): involved in, IMP PMID:17349954
- UBE2O (ubiquitin conjugating enzyme E2 O): involved in, IDA PMID:23455153; IDA PMID:24703950
- UBE2R2 (ubiquitin conjugating enzyme E2 R2): involved in, IDA PMID:20061386
- UBE2T (ubiquitin conjugating enzyme E2 T): involved in, IDA PMID:16916645; IDA PMID:17938197; IDA PMID:19111657
- UBE2W (ubiquitin conjugating enzyme E2 W): involved in, IDA PMID:19111657; IDA PMID:20061386; IMP PMID:21229326; IEA
- UBE3D (ubiquitin protein ligase E3D): involved in, IDA (has input CCNB1) PMID:15749827; IBA
- ZC4H2 (zinc finger C4H2-type containing): acts upstream of or within, IGI with RNF220 PMID:32094113
- ZNF598 (zinc finger protein 598, E3 ubiquitin ligase): involved in, IDA PMID:28065601

GO term: protein monoubiquitination
Addition of a single ubiquitin group to a protein.
Identifier: GO:0006513
Synonyms: protein monoubiquitinylation; protein monoubiquitylation
Parent terms: is a protein ubiquitination
